Organism: Homo sapiens
Source: Harmonizome dataset NURSA Protein Complexes
Set type: protein complex
Association: protein-protein complex associations by identification of protein in complex recovered using IP-MS
Measurement: protein complex by immuno-precipitation followed by mass spectrometry

Genes (113):
- CHD8 (chromodomain helicase DNA binding protein 8)
- SPATS2 (spermatogenesis associated serine rich 2)
- RCOR1 (REST corepressor 1)
- EP400 (E1A binding protein p400)
- POLR2A (RNA polymerase II subunit A)
- DYNC1H1 (dynein cytoplasmic 1 heavy chain 1)
- HNRNPUL2 (heterogeneous nuclear ribonucleoprotein U like 2)
- AHNAK (AHNAK nucleoprotein)
- DDX17 (DEAD-box helicase 17)
- SRRM2 (serine/arginine repetitive matrix 2)
- TUBA1B (tubulin alpha 1b)
- HSPA1A (heat shock protein family A (Hsp70) member 1A)
- HK1 (hexokinase 1)
- MATR3 (matrin 3)
- TUBB3 (tubulin beta 3 class III)
- LMNA (lamin A/C)
- NUDT21 (nudix hydrolase 21)
- TCOF1 (treacle ribosome biogenesis factor 1)
- BRCA2 (BRCA2 DNA repair associated)
- MCM4 (minichromosome maintenance complex component 4)
- GTF2I (general transcription factor IIi)
- SF3B1 (splicing factor 3b subunit 1)
- PCBP1 (poly(rC) binding protein 1)
- ACTN4 (actinin alpha 4)
- SF3B3 (splicing factor 3b subunit 3)
- MYO10 (myosin X)
- SFPQ (splicing factor proline and glutamine rich)
- HNRNPU (heterogeneous nuclear ribonucleoprotein U)
- TAF10 (TATA-box binding protein associated factor 10)
- RFC3 (replication factor C subunit 3)
- HNRNPC (heterogeneous nuclear ribonucleoprotein C)
- CENPT (centromere protein T)
- SF3B2 (splicing factor 3b subunit 2)
- UBC (ubiquitin C)
- TUBB (tubulin beta class I)
- RIF1 (replication timing regulatory factor 1)
- CHSY3 (chondroitin sulfate synthase 3)
- CLIP2 (CAP-Gly domain containing linker protein 2)
- ACTG1 (actin gamma 1)
- ZC3HC1 (zinc finger C3HC-type containing 1)
- SMARCC1 (SWI/SNF related BAF chromatin remodeling complex subunit C1)
- MAD1L1 (mitotic arrest deficient 1 like 1)
- CARD11 (caspase recruitment domain family member 11)
- SYNCRIP (synaptotagmin binding cytoplasmic RNA interacting protein)
- SMC3 (structural maintenance of chromosomes 3)
- KHSRP (KH-type splicing regulatory protein)
- EEF1A1 (eukaryotic translation elongation factor 1 alpha 1)
- CPSF6 (cleavage and polyadenylation specific factor 6)
- NUMA1 (nuclear mitotic apparatus protein 1)
- CPSF7 (cleavage and polyadenylation specific factor 7)
- SMARCA4 (SWI/SNF related BAF chromatin remodeling complex subunit ATPase 4)
- NFRKB (nuclear factor related to kappaB binding protein)
- CDC73 (cell division cycle 73)
- SETD1A (SET domain containing 1A, histone lysine methyltransferase)
- FKBP5 (FKBP prolyl isomerase 5)
- FIP1L1 (factor interacting with PAPOLA and CPSF1)
- DHX8 (DEAH-box helicase 8)
- HNRNPD (heterogeneous nuclear ribonucleoprotein D)
- CPS1 (carbamoyl-phosphate synthase 1)
- HSPA1L (heat shock protein family A (Hsp70) member 1 like)
- FLNA (filamin A)
- SSBP3 (single stranded DNA binding protein 3)
- MED4 (mediator complex subunit 4)
- HNRNPA1 (heterogeneous nuclear ribonucleoprotein A1)
- DDX3X (DEAD-box helicase 3 X-linked)
- PPP1R12C (protein phosphatase 1 regulatory subunit 12C)
- RUVBL2 (RuvB like AAA ATPase 2)
- HSPA8 (heat shock protein family A (Hsp70) member 8)
- KPNA2 (karyopherin subunit alpha 2)
- NONO (non-POU domain containing octamer binding)
- XRN2 (5'-3' exoribonuclease 2)
- NPM1 (nucleophosmin 1)
- HSPA5 (heat shock protein family A (Hsp70) member 5)
- SP2 (Sp2 transcription factor)
- CHD4 (chromodomain helicase DNA binding protein 4)
- PPP1CB (protein phosphatase 1 catalytic subunit beta)
- HNRNPM (heterogeneous nuclear ribonucleoprotein M)
- TRIOBP (TRIO and F-actin binding protein)
- MNS1 (meiosis specific nuclear structural 1)
- HNRNPR (heterogeneous nuclear ribonucleoprotein R)
- TEX2 (testis expressed 2)
- TUBA3C (tubulin alpha 3c)
- CCAR1 (cell division cycle and apoptosis regulator 1)
- CDKN2AIP (CDKN2A interacting protein)
- PML (PML nuclear body scaffold)
- HSPA9 (heat shock protein family A (Hsp70) member 9)
- S100A9 (S100 calcium binding protein A9)
- TADA2A (transcriptional adaptor 2A)
- ZYX (zyxin)
- TMPO (thymopoietin)
- HSPB1 (heat shock protein family B (small) member 1)
- HNRNPK (heterogeneous nuclear ribonucleoprotein K)
- PUF60 (poly(U) binding splicing factor 60)
- TP53BP1 (tumor protein p53 binding protein 1)
- COIL (coilin)
- ACTC1 (actin alpha cardiac muscle 1)
- HNRNPAB (heterogeneous nuclear ribonucleoprotein A/B)
- SPTBN1 (spectrin beta, non-erythrocytic 1)
- MDC1 (mediator of DNA damage checkpoint 1)
- SAMD1 (sterile alpha motif domain containing 1)
- TOP2A (DNA topoisomerase II alpha)
- TPR (translocated promoter region, nuclear basket protein)
- UACA (uveal autoantigen with coiled-coil domains and ankyrin repeats)
- PRPF3 (pre-mRNA processing factor 3)
- B3GLCT (beta 3-glucosyltransferase)
- TARDBP (TAR DNA binding protein)
- PHF8 (PHD finger protein 8)
- RANBP2 (RAN binding protein 2)
- MECOM (MDS1 and EVI1 complex locus)
- SNRPA (small nuclear ribonucleoprotein polypeptide A)
- HNRNPA2B1 (heterogeneous nuclear ribonucleoprotein A2/B1)
- SNRPD3 (small nuclear ribonucleoprotein D3 polypeptide)
- HSPA6 (heat shock protein family A (Hsp70) member 6)

Set: BL2148 (TPR)
